PADI3 (Homo sapiens): relations recorded in curated interaction databases

PADI3 interacts with ANXA9 (BioGRID) [PMID 33961781]; ATP5PB (IntAct) [PMID 32814053]; C1orf127 (BioGRID) [PMID 33961781]; CAPZA2 (BioGRID) [PMID 33961781]; CPLX3 (BioGRID) [PMID 33961781]; CSGALNACT1 (BioGRID) [PMID 33961781]; DNALI1 (IntAct) [PMID 32814053]; FBXL4 (IntAct/BioGRID) [PMID 28514442, 33961781]; FOS (BioGRID) [PMID 33961781]; IL31RA (IntAct/BioGRID) [PMID 28514442, 33961781]; INCA1 (IntAct/BioGRID) [PMID 32296183]; KDELR2 (BioGRID) [PMID 33961781]; KIF3A (IntAct/BioGRID) [PMID 28514442, 33961781]; KLF11 (IntAct) [PMID 32814053]; MAP1LC3A (BioGRID) [PMID 22963397]; MAPK3 (IntAct) [PMID 32814053]; MRPL38 (IntAct/BioGRID) [PMID 28514442, 33961781]; NFKB1 (IntAct/BioGRID) [PMID 28514442, 33961781]; NFKB2 (IntAct/BioGRID) [PMID 28514442, 33961781]; NPSR1 (BioGRID) [PMID 33961781]; NSMAF (BioGRID) [PMID 33961781]; NUP58 (IntAct) [PMID 32814053]; OAZ3 (IntAct/BioGRID) [PMID 28514442, 33961781]; PADI1 (IntAct/BioGRID) [PMID 28514442, 33961781]; PADI4 (IntAct/BioGRID) [PMID 28514442, 33961781].
PADI3 interacts with PEMT (BioGRID) [PMID 33961781]; PLD5 (BioGRID) [PMID 33961781]; PML (IntAct/BioGRID) [PMID 28514442, 33961781]; POLG2 (BioGRID) [PMID 33961781]; PTDSS1 (BioGRID) [PMID 33961781]; PYHIN1 (IntAct/BioGRID) [PMID 26186194, 28514442, 33961781]; RAB11B (IntAct/BioGRID) [PMID 26186194, 28514442]; RAP1B (BioGRID) [PMID 33961781]; REL (IntAct/BioGRID) [PMID 32296183]; RRAS2 (BioGRID) [PMID 33961781]; SGIP1 (BioGRID) [PMID 33961781]; SGO2 (IntAct/BioGRID) [PMID 26186194, 28514442, 33961781]; SMARCD1 (IntAct/BioGRID) [PMID 26186194, 28514442, 33961781]; SPARCL1 (BioGRID) [PMID 33961781]; TEX35 (BioGRID) [PMID 26186194, 33961781].